# bin1

Organism: Homo sapiens
Source: Harmonizome dataset GeneRIF Biological Term Annotations
Set type: biological term
Association: gene-biological term associations from literature-supported statements describing functions of genes
Measurement: association by literature curation

bridging integrator 1. This gene encodes several isoforms of a nucleocytoplasmic adaptor protein, one of which was initially identified as a MYC-interacting protein with features of a tumor suppressor. Isoforms that are expressed in the central nervous system may be involved in synaptic vesicle endocytosis and may interact with dynamin, synaptojanin, endophilin, and clathrin. Isoforms that are expressed in muscle and ubiquitously expressed isoforms localize to the cytoplasm and nucleus and activate a caspase-independent apoptotic process. Studies in mouse suggest that this gene plays an important role in cardiac muscle development. Alternate splicing of the gene results in ten transcript variants encoding different isoforms. Aberrant splice variants expressed in tumor cell lines have also been described. [provided by RefSeq, Sep 2011] (NCBI Entrez Gene Database, 274)

Genes (20):
- ABL1 (ABL proto-oncogene 1, non-receptor tyrosine kinase)
- APOE (apolipoprotein E)
- BIN1 (bridging integrator 1)
- BIN2 (bridging integrator 2)
- BIRC5 (baculoviral IAP repeat containing 5)
- CACNA1C (calcium voltage-gated channel subunit alpha1 C)
- CELF2 (CUGBP Elav-like family member 2)
- CLU (clusterin)
- CNTN5 (contactin 5)
- CR1 (complement C3b/C4b receptor 1 (Knops blood group))
- E2F1 (E2F transcription factor 1)
- HCK (HCK proto-oncogene, Src family tyrosine kinase)
- IDO1 (indoleamine 2,3-dioxygenase 1)
- MYC (MYC proto-oncogene, bHLH transcription factor)
- MYCN (MYCN proto-oncogene, bHLH transcription factor)
- PARP1 (poly(ADP-ribose) polymerase 1)
- PICALM (phosphatidylinositol binding clathrin assembly protein)
- RB1 (RB transcriptional corepressor 1)
- RIN1 (Ras and Rab interactor 1)
- SMARCB1 (SWI/SNF related BAF chromatin remodeling complex subunit B1)
